Organism: Homo sapiens
Source: miEAA, GO Annotations indirect mature

microRNAs (16):
hsa-miR-1253, hsa-miR-26b-5p, hsa-miR-27a-3p, hsa-miR-3150b-3p, hsa-miR-335-5p, hsa-miR-4434, hsa-miR-4516, hsa-miR-4784, hsa-miR-4786-3p, hsa-miR-5197-3p, hsa-miR-5703, hsa-miR-6511b-5p, hsa-miR-671-5p, hsa-miR-6804-5p, hsa-miR-6811-5p, hsa-miR-6847-5p

microRNA set: eosinophil fate commitment (GO:0035854)
